Organism: Homo sapiens
Source: Harmonizome dataset GeneRIF Biological Term Annotations
Set type: biological term
Association: gene-biological term associations from literature-supported statements describing functions of genes
Measurement: association by literature curation

Genes (23):
- PLA2G7 (phospholipase A2 group VII)
- IL11 (interleukin 11)
- ALDH2 (aldehyde dehydrogenase 2 family member)
- SORBS1 (sorbin and SH3 domain containing 1)
- CRP (C-reactive protein)
- TNF (tumor necrosis factor)
- MMP2 (matrix metallopeptidase 2)
- ATP6AP2 (ATPase H+ transporting accessory protein 2)
- PON1 (paraoxonase 1)
- AGER (advanced glycosylation end-product specific receptor)
- TGFB1 (transforming growth factor beta 1)
- PRKCH (protein kinase C eta)
- HP (haptoglobin)
- IL6 (interleukin 6)
- NOS3 (nitric oxide synthase 3)
- BTK (Bruton tyrosine kinase)
- XRCC1 (X-ray repair cross complementing 1)
- ANGPT2 (angiopoietin 2)
- AGT (angiotensinogen)
- FGB (fibrinogen beta chain)
- PLAT (plasminogen activator, tissue type)
- S100B (S100 calcium binding protein B)
- APOE (apolipoprotein E)

Set: lacunar
